Therapeutic Target Database, clinical trial target

Drugs by highest clinical status
Phase 3: MBG453
Phase 2: TB006; GSK4069889; AZD7789; RO7121661
Phase 1/2: BGB-A425
Phase 1: LY3321367; Sym023; INCAGN2390; LY3415244

Function: Generally accepted to have an inhibiting function. Reports on stimulating functions suggest that the activity may be influenced by the cellular context and/or the respective ligand. Regulates macrophage activation. Inhibits T-helper type 1 lymphocyte (Th1)-mediated auto- and alloimmune responses and promotes immunological tolerance. In CD8+ cells attenuates TCR-induced signaling, specifically by blocking NF-kappaB and NFAT promoter activities resulting in the loss of IL-2 secretion. The function may implicate its association with LCK proposed to impair phosphorylation of TCR subunits, and/or LGALS9-dependent recruitment of PTPRC to the immunological synapse. In contrast, shown to activate TCR-induced signaling in T-cells probably implicating ZAP70, LCP2, LCK and FYN. Expressed on Treg cells can inhibit Th17 cell responses. Receptor for LGALS9. Binding to LGALS9 is believed to result in suppression of T-cell responses; the resulting apoptosis of antigen-specific cells may implicate HAVCR2 phosphorylation and disruption of its association with BAG6. Binding to LGALS9 is proposed to be involved in innate immune response to intracellular pathogens. Expressed on Th1 cells interacts with LGALS9 expressed on Mycobacterium tuberculosis-infected macrophages to stimulate antibactericidal activity including IL-1 beta secretion and to restrict intracellular bacterial growth. However, the function as receptor for LGALS9 has been challenged. Also reported to enhance CD8+ T-cell responses to an acute infection such as by Listeria monocytogenes. Receptor for phosphatidylserine (PtSer); PtSer-binding is calcium-dependent. May recognize PtSer on apoptotic cells leading to their phagocytosis. Mediates the engulfment of apoptotic cells by dendritic cells. Expressed on T-cells, promotes conjugation but not engulfment of apoptotic cells. Expressed on dendritic cells (DCs) positively regulates innate immune response and in synergy with Toll-like receptors promotes secretion of TNF-alpha. In tumor-imfiltrating DCs suppresses nucleic acid-mediated innate immune repsonse by interaction with HMGB1 and interfering with nucleic acid-sensing and trafficking of nucleid acids to endosomes. Expressed on natural killer (NK) cells acts as a coreceptor to enhance IFN-gamma production in response to LGALS9. In contrast, shown to suppress NK cell-mediated cytotoxicity. Negatively regulates NK cell function in LPS-induced endotoxic shock. Cell surface receptor implicated in modulating innate and adaptive immune responses.
Class: Immunoglobulin
Synonyms: TIMD3; TIMD-3; TIM3; TIM-3; T-cell membrane protein 3; T-cell immunoglobulin mucin receptor 3; T-cell immunoglobulin and mucin domain-containing protein 3; HAVcr-2; HAVCR2; CD366
Gene: Hepatitis A virus HAVCR2
Target: Hepatitis A virus cellular receptor 2 (TIM3)
